Disease: Suntan
Species: Homo sapiens
Database: DisGeNET, all sources
UMLS: C0406208
Class: Organ or Tissue Function

Score 0.1 to 0.3 (53):
- AFG3L1P (AFG3 like matrix AAA peptidase subunit 1, pseudogene)
- CYP1B1 (cytochrome P450 family 1 subfamily B member 1)
- DNMT3B (DNA methyltransferase 3 beta)
- FANCA (FA complementation group A)
- GRM5 (glutamate metabotropic receptor 5)
- IRF4 (interferon regulatory factor 4)
- MC1R (melanocortin 1 receptor)
- OCA2 (OCA2 melanosomal transmembrane protein)
- CHMP1A (charged multivesicular body protein 1A)
- TRPS1 (transcriptional repressor GATA binding 1)
- TYR (tyrosinase)
- CPNE1 (copine 1)
- HERC2 (HECT and RLD domain containing E3 ubiquitin protein ligase 2)
- VPS9D1 (VPS9 domain containing 1)
- TM9SF4 (transmembrane 9 superfamily member 4)
- MMP24 (matrix metallopeptidase 24)
- PRDM7 (PR/SET domain 7)
- DLGAP4 (DLG associated protein 4)
- RALY (RALY heterogeneous nuclear ribonucleoprotein)
- NCOA6 (nuclear receptor coactivator 6)
- ATP11A (ATPase phospholipid transporting 11A)
- KIAA0930 (KIAA0930)
- SAMHD1 (SAM and HD domain containing deoxynucleoside triphosphate triphosphohydrolase 1)
- AAR2 (AAR2 splicing factor)
- CPNE7 (copine 7)
- ANKRD11 (ankyrin repeat domain 11)
- NOX4 (NADPH oxidase 4)
- SLC45A2 (solute carrier family 45 member 2)
- BNC2 (basonuclin zinc finger protein 2)
- DEF8 (differentially expressed in FDCP 8 homolog)
- UQCC1 (ubiquinol-cytochrome c reductase complex assembly factor 1)
- EXOC2 (exocyst complex component 2)
- KIAA1217 (KIAA1217)
- MYH7B (myosin heavy chain 7B)
- DBNDD1 (dysbindin domain containing 1)
- SLA2 (Src like adaptor 2)
- SPIRE2 (spire type actin nucleation factor 2)
- ZNF341 (zinc finger protein 341)
- RNF166 (ring finger protein 166)
- PIGU (phosphatidylinositol glycan anchor biosynthesis class U)
- PPARGC1B (PPARG coactivator 1 beta)
- BPIFA2 (BPI fold containing family A member 2)
- NOL4L (nucleolar protein 4 like)
- MROH8 (maestro heat like repeat family member 8)
- MTCL2 (microtubule crosslinking factor 2)
- TPCN2 (two pore segment channel 2)
- C20orf203 (chromosome 20 open reading frame 203)
- CYP1B1-AS1 (CYP1B1 antisense RNA 1)
- TRIM77 (tripartite motif containing 77)
- LINC02138 (long independently transcribed non-coding RNA 2138)
- NORAD (non-coding RNA activated by DNA damage)
- MMP24OS (MMP24 opposite strand)
- DISC1FP1 (DISC1 fusion partner 1)
